# Ppargc1a (peroxisome proliferative activated receptor, gamma, coactivator 1 alpha)

Organism: Mus musculus
Source: TFLink, small-scale evidence

Targets (21):
- Nfe2l1 (nuclear factor, erythroid derived 2,-like 1): chromatin immunoprecipitation assay, inferred by curator [GTRD, TRRUST]; PMID 29087512, 21245132, 27924024, 21464822
- Ppara (peroxisome proliferator activated receptor alpha): inferred by curator [TRRUST]; PMID 10669761, 29087512
- Cidea (cell death-inducing DNA fragmentation factor, alpha subunit-like effector A): inferred by curator [TRRUST]; PMID 29087512, 18794372
- Cyp11b2 (cytochrome P450, family 11, subfamily b, polypeptide 2): inferred by curator [TRRUST]; PMID 21108604, 29087512
- Srebf2 (sterol regulatory element binding factor 2): inferred by curator [TRRUST]; PMID 29087512, 21715619
- Nrf1 (nuclear respiratory factor 1): inferred by curator [TRRUST]; PMID 29087512, 21245132, 21464822
- Tfam (transcription factor A, mitochondrial): chromatin immunoprecipitation assay, inferred by curator [GTRD, TRRUST]; PMID 29087512, 27924024, 21464822
- Cpt1b (carnitine palmitoyltransferase 1b, muscle): chromatin immunoprecipitation assay, inferred by curator [GTRD, TRRUST]; PMID 15199055, 29087512, 27924024
- Tfb1m (transcription factor B1, mitochondrial): inferred by curator [TRRUST]; PMID 29087512, 21464822
- Apoa4 (apolipoprotein A-IV): inferred by curator [TRRUST]; PMID 16929032, 15466464, 29087512
- Nr1i2 (nuclear receptor subfamily 1, group I, member 2): inferred by curator [TRRUST]; PMID 29087512, 21933665
- Pdhx (pyruvate dehydrogenase complex, component X): inferred by curator [TRRUST]; PMID 23274887, 29087512
- Pitx3 (paired-like homeodomain transcription factor 3): inferred by curator [TRRUST]; PMID 29087512, 23145024
- Tfb2m (transcription factor B2, mitochondrial): inferred by curator [TRRUST]; PMID 29087512, 21464822
- G6pc1 (glucose-6-phosphatase catalytic subunit 1): inferred by curator [TRRUST]; PMID 29087512, 12416993
- Ucp1 (uncoupling protein 1 (mitochondrial, proton carrier)): inferred by curator [TRRUST]; PMID 15024092, 29087512
- Lhb (luteinizing hormone beta): inferred by curator [TRRUST]; PMID 21108604, 29087512
- Cav3 (caveolin 3): inferred by curator [TRRUST]; PMID 15199055, 29087512
- Hnf4a (hepatic nuclear factor 4, alpha): inferred by curator [TRRUST]; PMID 19651776, 29087512
- Mbp (myelin basic protein): inferred by curator [TRRUST]; PMID 29087512, 21715619
- Hamp (hepcidin antimicrobial peptide): inferred by curator [TRRUST]; PMID 29087512, 24361124
